GeneRIF Biological Term Annotations
Organism: Homo sapiens
Source: Harmonizome
Statements describing functions of genes distilled from biomedical publications

## andrographolidemediated
Genes: MAPK1, MAPK3, SRC

## p14arfmdm2p53
Genes: CDKN2A, MDM2, TP53

## grbetaindependent
Genes: IFNG, IRF1, TNF

## hhmgcs2
Genes: HMGCS1, HMGCS2

## snx10induced
Genes: SNX10, SNX11

## stressunfolded
Genes: CSNK2A1, HSP90AA1

## sumo1conjugated
Genes: SENP6, SUMO1

## hsj1b
Genes: BDNF, DNAJB2, RHO, TGM1

## baxvdac1
Genes: BCL2, VDAC1

## mesotrypsinogen
Genes: CASP14, PRSS3, PSAP

## hdmallergic
Genes: IL13, IL4

## cab39
calcium binding protein 39.  (NCBI Entrez Gene Database, 51719)
Genes: CAB39, MIR451A

## ala379val
Genes: PLA2G15, PLA2G7

## pactprotein
Genes: APP, PRKRA

## deoxynucleotidyl
Genes: CASP3, POLM, TNFRSF10B, TNFSF10

## ex916
Genes: APEX1, ERCC2, MGMT, MLH1, XRCC1

## xylti
Genes: XYLT1, XYLT2

## hirudin
Genes: F2, F2R

## par3apkcpar6
Genes: PRKCI, WWC1

## p53mdm2slug
Genes: MDM2, SNAI2, TP53

## tnk
Genes: FLT3LG, FOXP3, GZMB, JAK3

## c2cfb
Genes: C2, CFB, CFH

## cyp17a1b5
Genes: CYB5A, CYP17A1

## pyrgos
Genes: G6PD, HBB

## mediatedapoptosis
Genes: CASP3, SLC4A2

## cen
Genes: DAXX, USH1G

## kinetochoreassociated
Genes: BUB1B, CENPE, NEK2

## magnocellular
Genes: SCN1A, UCN3

## cfbe41o
Genes: CFTR, CXCL8, NHERF1, TLR4

## ladc
Genes: PRKN, XPC

